Gene list: PMC6547541-13059 2019 1713 MOESM2 ESM.xlsx-PageRank DN-Unnamed 73
Species: Homo sapiens
Database: Enrichr library Rummagene signatures
Study: PMC6547541
Set type: gene sets mined from supplementary tables of open-access papers
Resource: https://rummagene.com/

Labelled down (40):
SLC9A1, YAP1, KAT5, ZFHX3, RNF40, KLF6, PRKD2, TRIB2, SSB, ONECUT1, SOX8, IRF5, OLIG1, TCF7L1, TRADD, SUPT5H, SMARCA2, SMAD1, RAF1, TNIP2, SMAD6, ZNF444, S1PR1, TAF6, ZBTB45,
SCRT2, SMO, MNT, SMARCD3, PFDN1, RBPJ, SPRED2, SNAPC5, RUVBL2, PROX1, SIRT6, TICAM1, PRKDC, PKIG, SETD7
